# TUBB2A

Organism: Homo sapiens
Source: miEAA, miRTarBase mature

microRNAs (191):
hsa-miR-708-5p hsa-miR-4765 hsa-miR-767-5p hsa-let-7e-5p hsa-miR-371a-5p hsa-miR-4271 hsa-miR-759 hsa-miR-6887-5p hsa-miR-4311 hsa-miR-7162-3p hsa-miR-548aw hsa-miR-432-5p hsa-miR-486-3p hsa-miR-6750-5p hsa-miR-505-3p hsa-miR-548az-3p hsa-miR-4649-3p hsa-miR-3187-3p hsa-miR-1321 hsa-miR-4471 hsa-miR-181b-5p hsa-miR-424-5p hsa-miR-4688 hsa-miR-548e-5p hsa-miR-5681a
hsa-miR-4773 hsa-miR-5186 hsa-miR-3125 hsa-miR-4303 hsa-miR-7853-5p hsa-miR-651-5p hsa-miR-548f-3p hsa-miR-200b-3p hsa-miR-4510 hsa-miR-195-5p hsa-miR-548au-3p hsa-miR-3121-3p hsa-miR-181c-5p hsa-miR-105-5p hsa-miR-4538 hsa-miR-2392 hsa-miR-8059 hsa-miR-6882-5p hsa-miR-4517 hsa-miR-4293 hsa-let-7d-5p hsa-miR-3150b-3p hsa-miR-544b hsa-miR-6509-3p hsa-miR-6822-5p
hsa-miR-4732-5p hsa-miR-1305 hsa-miR-8084 hsa-miR-3120-3p hsa-miR-3927-3p hsa-miR-548g-5p hsa-miR-6743-5p hsa-miR-3126-5p hsa-miR-4453 hsa-miR-30a-3p hsa-miR-548e-3p hsa-miR-1468-3p hsa-miR-5196-5p hsa-miR-6799-5p hsa-let-7b-5p hsa-miR-15a-5p hsa-miR-627-3p hsa-miR-4662a-3p hsa-miR-6831-5p hsa-miR-6127 hsa-miR-6130 hsa-miR-4674 hsa-miR-6859-5p hsa-miR-548a-3p hsa-miR-1827
hsa-miR-4770 hsa-miR-488-3p hsa-miR-27a-5p hsa-miR-1236-5p hsa-miR-4756-5p hsa-miR-28-5p hsa-miR-548x-5p hsa-miR-4443 hsa-miR-30e-3p hsa-miR-371b-5p hsa-let-7g-5p hsa-miR-3916 hsa-miR-29a-3p hsa-miR-541-5p hsa-miR-548o-3p hsa-miR-1252-3p hsa-miR-16-2-3p hsa-miR-518a-5p hsa-miR-372-5p hsa-miR-208b-3p hsa-miR-421 hsa-miR-6892-5p hsa-miR-143-3p hsa-miR-4251 hsa-miR-6758-5p
hsa-miR-6795-5p hsa-miR-4475 hsa-miR-8077 hsa-let-7a-5p hsa-miR-4451 hsa-miR-6133 hsa-miR-8065 hsa-miR-4458 hsa-miR-5680 hsa-miR-4683 hsa-miR-4739 hsa-miR-6797-5p hsa-miR-548f-5p hsa-miR-625-5p hsa-miR-181d-5p hsa-let-7i-5p hsa-miR-30d-3p hsa-miR-4719 hsa-miR-6134 hsa-miR-6869-5p hsa-miR-6731-5p hsa-miR-6088 hsa-miR-527 hsa-miR-16-5p hsa-miR-548aj-5p
hsa-miR-4684-3p hsa-miR-484 hsa-miR-6780b-5p hsa-miR-195-3p hsa-miR-497-5p hsa-miR-3139 hsa-miR-15b-5p hsa-miR-208a-3p hsa-miR-548p hsa-miR-6875-5p hsa-miR-6129 hsa-miR-3163 hsa-miR-3613-3p hsa-miR-4803 hsa-miR-4666a-5p hsa-miR-98-5p hsa-miR-620 hsa-miR-4436b-5p hsa-let-7f-5p hsa-miR-4529-5p hsa-miR-4725-3p hsa-miR-548ar-3p hsa-miR-6856-5p hsa-miR-200c-3p hsa-miR-1270
hsa-miR-3978 hsa-miR-4291 hsa-miR-369-3p hsa-miR-4784 hsa-miR-9500 hsa-miR-616-5p hsa-miR-6838-5p hsa-miR-4262 hsa-miR-7854-3p hsa-miR-7977 hsa-miR-6515-5p hsa-miR-6828-5p hsa-miR-4533 hsa-miR-6834-5p hsa-miR-29b-3p hsa-miR-4500 hsa-miR-29c-3p hsa-miR-6866-5p hsa-miR-3620-5p hsa-miR-181a-5p hsa-miR-6760-5p hsa-miR-3663-3p hsa-miR-429 hsa-miR-8085 hsa-let-7c-5p
hsa-miR-216a-5p hsa-miR-1587 hsa-miR-1265 hsa-miR-571 hsa-miR-6770-5p hsa-miR-4708-5p hsa-miR-383-3p hsa-miR-4796-3p hsa-miR-3065-3p hsa-miR-3160-3p hsa-miR-1253 hsa-miR-373-5p hsa-miR-4747-5p hsa-miR-1249-5p hsa-miR-545-3p hsa-miR-1323
